Disease: hereditary sensory and autonomic neuropathy type 1A
Species: Rattus norvegicus
Database: Rat Genome Database disease ontology annotations
Description: A hereditary sensory and autonomic neuropathy type 1 characterized by onset of sensorimotor axonal neuropathy in the first or second decades of life that has material basis in heterozygous mutation in the SPTLC1 gene on chromosome 9q22.
Identifier: DOID:0070152
Synonyms: hereditary sensory and autonomic neuropathy, type IA; hereditary sensory and autonomic neuropathy type IA, severe; hereditary sensory and autonomic neuropathy type I, severe; hereditary sensory neuropathy type 1A; hereditary sensory neuropathy type IA; hereditary sensory radicular neuropathy, autosomal dominant, type 1A
Parent terms: is a hereditary sensory and autonomic neuropathy type 1
Evidence codes: ISO sequence orthology

Genes annotated directly (1):
- Sptlc1 (serine palmitoyltransferase, long chain base subunit 1): ISO from OMIM; ISO from ClinVar PMID:11242114
